developmental and epileptic encephalopathy 75
Danio rerio, Alliance of Genome Resources disease annotations

A developmental and epileptic encephalopathy characterized by onset in the first months of life of severe refractory seizures, multifocal spikes and hypsarrhythmia on EEG, severely impaired intellectual development with inability to walk, absent speech, and hypotonia with axial hyperreflexia that has material basis in homozygous or compound heterozygous mutation in the PARS2 gene on chromosome 1p32.3.

Identifier: DOID:0112211
Synonyms: DEE75; early infantile epileptic encephalopathy 75; EIEE75; PARS2-RELATED CONDITION
Parent terms: is a early infantile epileptic encephalopathy; is a autosomal recessive disease; is a developmental and epileptic encephalopathy
Evidence codes: IEA electronic annotation

Associated genes (1):
- pars2 (prolyl-tRNA synthetase 2, mitochondrial): implicated via orthology, IEA based on PARS2 (Hsa)
